regulation of canonical Wnt signaling pathway
Dictyostelium discoideum, Gene Ontology annotations

Any process that modulates the rate, frequency, or extent of the Wnt signaling pathway through beta-catenin, the series of molecular signals initiated by binding of a Wnt protein to a frizzled family receptor on the surface of the target cell, followed by propagation of the signal via beta-catenin, and ending with a change in transcription of target genes.

Identifier: GO:0060828
Synonyms: regulation of canonical Wnt receptor signaling pathway; regulation of canonical Wnt receptor signalling pathway; regulation of canonical Wnt-activated signaling pathway; regulation of Wnt receptor signaling pathway through beta-catenin
Parent terms: is a regulation of Wnt signaling pathway
Regulates: regulates canonical Wnt signaling pathway
Aspect: biological process
Evidence codes: IEA electronic annotation

Genes annotated directly (1):
- DDB_G0293188 (hypothetical protein): involved in, IEA
